Organism: Homo sapiens
Source: Rat Genome Database disease ontology annotations
Evidence codes: IAGP association of genotype and phenotype

Genes annotated directly (1):
- TP53 (tumor protein p53): IAGP from OMIM; IAGP from ClinVar PMID:10411893; IAGP from ClinVar PMID:10761705; 4 more

Disease: Bone Marrow Failure Syndrome 5
Identifier: DOID:9003535
Synonyms: BMFS5
Parent terms: is a Congenital Bone Marrow Failure Syndromes
